RPE65-related recessive retinopathy
Homo sapiens, GenCC gene-disease validity submissions

Identifier: MONDO:0100368

Genes (1):
- RPE65 (retinoid isomerohydrolase RPE65): definitive (autosomal recessive, Ambry Genetics); definitive (autosomal recessive, ClinGen) PMID:8474143 PMID:9326927; strong (autosomal recessive, PanelApp Australia) PMID:9501220 PMID:11786058
